Phenotype: RNA accumulation: increased (methionine)
Species: Saccharomyces cerevisiae S288C
Database: Saccharomyces Genome Database phenotype annotations
Parent terms: is a RNA accumulation: increased

Genes whose perturbation gives this phenotype (1):
- MET4 (Met4p): activation, classical genetics, 12-fold derepression of MET17 mRNA, a Met4p target gene, under methionine-replete conditions PMID:42236438; activation, classical genetics, 18-fold derepression of SUL1 mRNA, a Met4p target gene, under methionine-replete conditions PMID:42236438; activation, classical genetics, 7-fold derepression of SAM1 mRNA, a Met4p target gene, under methionine-replete conditions PMID:42236438; 1 more
